Organism: Homo sapiens
Source: miEAA, miRPathDB GO Molecular function mature

microRNAs (1):
hsa-miR-34a-5p

microRNA set: dimethylargininase activity
